Organism: Mus musculus
Source: Alliance of Genome Resources curated wild-type expression
Aspect: anatomical structure

Genes expressed here (11):
- E2f4 (E2F transcription factor 4): (TS26, RNA in situ) PMID:9376316; (TS19, RNA in situ) PMID:9376316; 1 more
- Dcx (doublecortin): (TS20, RNA in situ) PMID:9837748
- Mgat5b (mannoside acetylglucosaminyltransferase 5, isoenzyme B): (TS23, RNA in situ) PMID:22715095
- Zfp24 (zinc finger protein 24): (TS21, RNA in situ) PMID:19544452
- Celsr2 (cadherin, EGF LAG seven-pass G-type receptor 2): (TS20, RNA in situ) PMID:11850187
- Tfdp1 (transcription factor Dp 1): (TS19, RNA in situ) PMID:9376316; (TS26, RNA in situ) PMID:9376316
- Tgfbr1 (transforming growth factor, beta receptor I): (TS21, immunohistochemistry) PMID:7641785; (TS20, immunohistochemistry) PMID:7641785
- Mecp2 (methyl CpG binding protein 2): (TS19, immunohistochemistry) PMID:11809720; (TS17, immunohistochemistry) PMID:11809720; 6 more
- Celsr3 (cadherin, EGF LAG seven-pass G-type receptor 3): (TS20, RNA in situ) PMID:11850187
- Gap43 (growth associated protein 43): (TS19, immunohistochemistry) PMID:8078103; (TS19, RNA in situ) PMID:12106019
- Gnao1 (guanine nucleotide binding protein, alpha O): (TS19, immunohistochemistry) PMID:8078103

Structure: brain marginal layer
Identifier: EMAPA:32680
Parent terms: part of brain
